# Nucleus

Organism: Homo sapiens
Source: miEAA, RNALocate mature

microRNAs (348):
hsa-miR-103a-3p, hsa-miR-196a-3p, hsa-miR-212-3p, hsa-miR-627-5p, hsa-miR-30c-1-3p, hsa-miR-338-5p, hsa-miR-19a-3p, hsa-miR-20a-5p, hsa-miR-219a-5p, hsa-miR-193a-3p, hsa-miR-942-3p, hsa-miR-582-3p, hsa-let-7c-3p, hsa-miR-16-2-3p, hsa-miR-106a-5p, hsa-let-7i-5p, hsa-miR-196b-5p, hsa-miR-874-5p, hsa-miR-499a-5p, hsa-miR-1246, hsa-miR-181a-5p, hsa-miR-199b-5p, hsa-miR-224-5p, hsa-miR-590-3p, hsa-miR-128-1-5p,
hsa-miR-1250-5p, hsa-miR-148b-3p, hsa-miR-339-5p, hsa-miR-34a-5p, hsa-miR-204-5p, hsa-miR-500b-3p, hsa-miR-365a-5p, hsa-miR-139-5p, hsa-miR-210-3p, hsa-miR-135b-5p, hsa-miR-1262, hsa-miR-125b-5p, hsa-miR-18a-5p, hsa-miR-28-5p, hsa-miR-324-5p, hsa-miR-99a-5p, hsa-miR-32-5p, hsa-miR-615-5p, hsa-miR-874-3p, hsa-miR-3174, hsa-miR-181c-5p, hsa-miR-328-5p, hsa-miR-24-1-5p, hsa-miR-365b-5p, hsa-let-7g-5p,
hsa-let-7a-2-3p, hsa-miR-1296-3p, hsa-miR-31-5p, hsa-miR-365a-3p, hsa-miR-338-3p, hsa-miR-19b-3p, hsa-miR-942-5p, hsa-miR-3177-3p, hsa-miR-151a-3p, hsa-miR-331-5p, hsa-let-7i-3p, hsa-miR-429, hsa-miR-548j-5p, hsa-miR-522-3p, hsa-miR-891a-3p, hsa-miR-744-5p, hsa-miR-1304-5p, hsa-miR-340-5p, hsa-let-7c-5p, hsa-miR-222-3p, hsa-miR-183-5p, hsa-miR-7-5p, hsa-miR-574-5p, hsa-miR-30c-2-3p, hsa-miR-1275,
hsa-miR-15b-5p, hsa-miR-210-5p, hsa-miR-629-5p, hsa-miR-29a-3p, hsa-miR-769-5p, hsa-let-7f-1-3p, hsa-miR-497-5p, hsa-miR-940, hsa-miR-501-5p, hsa-miR-199b-3p, hsa-miR-2355-5p, hsa-miR-500a-5p, hsa-miR-216b-5p, hsa-miR-216a-5p, hsa-miR-151a-5p, hsa-miR-296-5p, hsa-miR-450b-5p, hsa-miR-190b-5p, hsa-miR-516a-3p, hsa-miR-1301-5p, hsa-miR-374b-5p, hsa-miR-100-5p, hsa-miR-190a-5p, hsa-miR-26a-1-3p, hsa-miR-361-5p,
hsa-miR-1908-3p, hsa-miR-766-3p, hsa-miR-627-3p, hsa-miR-301a-3p, hsa-miR-30d-5p, hsa-miR-374a-5p, hsa-miR-146b-5p, hsa-miR-455-3p, hsa-miR-20b-5p, hsa-miR-3065-3p, hsa-miR-200a-3p, hsa-miR-19b-1-5p, hsa-miR-573, hsa-miR-891a-5p, hsa-miR-1272, hsa-miR-33b-5p, hsa-miR-378c, hsa-miR-545-3p, hsa-miR-3200-3p, hsa-miR-504-3p, hsa-miR-1307-3p, hsa-miR-200c-3p, hsa-miR-556-5p, hsa-miR-1250-3p, hsa-miR-92a-2-5p,
hsa-miR-101-3p, hsa-miR-542-5p, hsa-miR-873-5p, hsa-miR-192-5p, hsa-miR-598-3p, hsa-miR-7-2-3p, hsa-miR-2116-5p, hsa-miR-3175, hsa-miR-3074-3p, hsa-miR-30e-5p, hsa-miR-195-5p, hsa-miR-125a-3p, hsa-miR-320c, hsa-miR-1306-3p, hsa-miR-548k, hsa-miR-450a-1-3p, hsa-miR-1249-3p, hsa-miR-339-3p, hsa-miR-30b-5p, hsa-miR-26a-2-3p, hsa-miR-146b-3p, hsa-miR-15a-5p, hsa-miR-3192-3p, hsa-miR-1276, hsa-miR-3189-3p,
hsa-miR-328-3p, hsa-miR-200b-3p, hsa-miR-25-3p, hsa-miR-378a-3p, hsa-miR-181a-2-3p, hsa-miR-181d-5p, hsa-miR-191-5p, hsa-miR-19b-2-5p, hsa-miR-203a-3p, hsa-miR-27b-3p, hsa-miR-23b-3p, hsa-let-7f-5p, hsa-miR-455-5p, hsa-miR-1-3p, hsa-miR-122-5p, hsa-miR-330-5p, hsa-miR-125b-2-3p, hsa-let-7e-5p, hsa-miR-219a-2-3p, hsa-miR-1296-5p, hsa-miR-660-5p, hsa-miR-188-5p, hsa-miR-221-3p, hsa-miR-199a-3p, hsa-miR-148a-3p,
hsa-miR-580-5p, hsa-miR-126-3p, hsa-miR-95-5p, hsa-miR-1291, hsa-miR-29b-1-5p, hsa-miR-1908-5p, hsa-miR-651-5p, hsa-miR-548e-5p, hsa-miR-10b-5p, hsa-miR-18b-5p, hsa-miR-1287-5p, hsa-miR-26b-5p, hsa-miR-1277-3p, hsa-miR-448, hsa-miR-580-3p, hsa-miR-320a-3p, hsa-miR-155-5p, hsa-miR-194-5p, hsa-miR-548e-3p, hsa-miR-92a-3p, hsa-miR-141-3p, hsa-miR-1180-5p, hsa-miR-137-3p, hsa-miR-23a-3p, hsa-miR-502-5p,
hsa-miR-760, hsa-miR-197-3p, hsa-miR-362-5p, hsa-miR-330-3p, hsa-miR-767-3p, hsa-miR-149-5p, hsa-miR-193b-3p, hsa-miR-484, hsa-miR-361-3p, hsa-miR-1180-3p, hsa-miR-574-3p, hsa-miR-424-5p, hsa-miR-505-3p, hsa-miR-335-5p, hsa-miR-215-5p, hsa-miR-128-3p, hsa-miR-503-5p, hsa-let-7b-5p, hsa-miR-10a-5p, hsa-miR-99b-5p, hsa-miR-664a-3p, hsa-miR-502-3p, hsa-miR-320d, hsa-miR-628-3p, hsa-miR-130b-3p,
hsa-miR-3065-5p, hsa-let-7d-5p, hsa-miR-452-5p, hsa-miR-125b-1-3p, hsa-miR-184, hsa-miR-324-3p, hsa-miR-590-5p, hsa-miR-16-1-3p, hsa-miR-7-1-3p, hsa-miR-516a-5p, hsa-miR-24-3p, hsa-miR-24-2-5p, hsa-miR-582-5p, hsa-miR-1293, hsa-miR-1301-3p, hsa-miR-1255a, hsa-miR-140-5p, hsa-miR-92a-1-5p, hsa-miR-2277-3p, hsa-miR-542-3p, hsa-let-7a-3p, hsa-miR-28-3p, hsa-miR-935, hsa-miR-639, hsa-miR-767-5p,
hsa-miR-140-3p, hsa-miR-125a-5p, hsa-miR-30a-5p, hsa-miR-595, hsa-miR-342-5p, hsa-miR-17-5p, hsa-miR-216b-3p, hsa-miR-219a-1-3p, hsa-miR-130a-3p, hsa-miR-95-3p, hsa-let-7a-5p, hsa-miR-504-5p, hsa-miR-143-3p, hsa-miR-181b-5p, hsa-miR-425-5p, hsa-miR-652-3p, hsa-miR-450a-2-3p, hsa-miR-941, hsa-miR-584-5p, hsa-miR-30c-5p, hsa-miR-128-2-5p, hsa-miR-532-5p, hsa-miR-671-5p, hsa-miR-486-5p, hsa-miR-3176,
hsa-miR-589-5p, hsa-miR-2110, hsa-miR-92b-3p, hsa-miR-132-3p, hsa-miR-320e, hsa-miR-29b-2-5p, hsa-miR-342-3p, hsa-miR-619-3p, hsa-miR-138-2-3p, hsa-miR-196a-5p, hsa-miR-185-5p, hsa-miR-93-5p, hsa-miR-769-3p, hsa-miR-103a-2-5p, hsa-miR-34c-5p, hsa-miR-152-3p, hsa-miR-423-5p, hsa-miR-98-5p, hsa-miR-365b-3p, hsa-miR-532-3p, hsa-miR-21-5p, hsa-miR-182-5p, hsa-miR-375-3p, hsa-miR-29b-3p, hsa-miR-217-5p,
hsa-miR-181b-2-3p, hsa-miR-423-3p, hsa-miR-561-3p, hsa-miR-22-3p, hsa-miR-1257, hsa-miR-675-5p, hsa-miR-301b-3p, hsa-miR-500b-5p, hsa-miR-345-5p, hsa-miR-105-3p, hsa-miR-579-5p, hsa-miR-1292-5p, hsa-miR-636, hsa-miR-135a-5p, hsa-miR-199a-5p, hsa-miR-29c-3p, hsa-miR-27a-3p, hsa-miR-4326, hsa-miR-576-5p, hsa-miR-26a-5p, hsa-miR-186-5p, hsa-miR-205-5p, hsa-miR-33a-5p, hsa-miR-3126-5p, hsa-miR-16-5p,
hsa-miR-106b-5p, hsa-miR-326, hsa-miR-944, hsa-miR-663a, hsa-miR-96-5p, hsa-miR-1226-3p, hsa-miR-138-1-3p, hsa-miR-320b, hsa-miR-107, hsa-miR-331-3p, hsa-miR-520f-3p, hsa-miR-3192-5p, hsa-miR-193a-5p, hsa-miR-651-3p, hsa-miR-378a-5p, hsa-miR-1278, hsa-miR-454-3p, hsa-miR-1285-3p, hsa-miR-877-5p, hsa-miR-3181, hsa-miR-105-5p, hsa-miR-555, hsa-miR-421
